# protein tyrosine phosphatase activator activity

Organism: Caenorhabditis elegans
Source: Gene Ontology annotations
Aspect: molecular function
Evidence codes: IBA biological aspect of ancestor

Binds to and increases the activity of a phosphotyrosine phosphatase, an enzyme which catalyzes of the removal of a phosphate group from a tyrosyl phenolic group of a protein.

Genes annotated directly (1):
- Y71H2AM.20 (Serine/threonine-protein phosphatase 2A activator): enables, IBA

Identifier: GO:0008160
Parent terms: is a protein phosphatase activator activity
